Scleroderma
Homo sapiens, Enrichr library DisGeNET

Set type: genes associated with a disease
Resource: https://www.disgenet.org

Genes (178):
LMNA RELA DNMT1 IL6 MAPK14 IL4 MIR196A1 FN1 EGFR SPARC PPIG CENPA FBRS PSMB6 POLDIP2 HLA-DQB1 CRK ITGA5 HLA-DPB1 HLA-A ITGB3 YY1 SRY UBE4B MAP2K7
FLI1 FBL CENPC CCL2 PTBP1 EBI3 MMP1 HLA-B FGF2 TOP1 MIR206 TSSK1B KIR2DS2 SP1 POMC EDNRB PLAUR TBX21 MIR21 EGF TLR4 HLA-DQA1 MS4A1 PLAU KIR2DL2
TSLP MAPK1 BLM MT-CO2 TNFSF14 MMP3 TIMP1 GLB1 GZMA TNF ALOX5AP HLA-C EDN1 IL16 UBE4A LEMD3 MYBL2 EGR3 CSF2 THBS1 TP53 PAH PTK2B RBMS3 TIMP3
LBR DLL1 TGFB1 SMAD4 MRTFA MYC COMP AIMP2 PIK3CA SKOR1 FLII SMURF1 LOC105369230 UROD PRSS55 SMAD3 AHSA1 TGFBR1 PLOD2 GEM CSF3 KRT20 WNK1 HGF CD19
FKBP1A TNFRSF1A EXOSC10 TTN RTCA SRRM2 FBN1 MIF IL23R SEMA7A EPHB2 SMURF2 PDGFRB MIR155 UROS HLA-DRB1 SMAD7 IL13 SRPK2 GRAP2 BMPR2 MYB CAV1 COL1A1 SS18L1
RNF19A CCN1 KIR3DL1 EMG1 DNASE1L3 SMAD2 MIR29A IL2 CSAD SPZ1 SYT1 CD44 CRISP2 RBFOX2 STAT4 RNPS1 PIK3CB ENG SLC29A3 GORASP1 PDGFA MIR202 PNO1 PRRT2 CEBPZ
TGFBR2 PRKCD C20orf181 TSIX SERPINH1 HLA-DRB5 TGFBI IFNG HT MIR150 ITGAV PIK3CD CCN2 EGR1 TNC DECR1 BANK1 DDR2 EGR2 CYP2B6 ICAM1 CD69 COL3A1 COL1A2 CTLA4
PTGS2 POLR3A PIK3CG
